Cell type: Parietal cell, Gastric isthmus
Species: Mus musculus
Database: CellMarker 2.0
Cell Ontology: CL:0000162
Papers: Mist1+ gastric isthmus stem cells are regulated by Wnt5a and expand in response to injury and inflammation in mice. Gut 2020 (PMID 32709613)
Tissue: Gastric isthmus
Condition: normal

Marker genes (1):
- H/K-ATPase: experiment (PMID 32709613)
